# combinition

Organism: Homo sapiens
Source: Enrichr library Enrichr Users Contributed Lists 2020
Set type: gene lists contributed by users
Resource: https://maayanlab.cloud/Enrichr

Genes (71):
- ACE (angiotensin I converting enzyme)
- ACE2 (angiotensin converting enzyme 2)
- ADCY6 (adenylate cyclase 6)
- ADORA2A (adenosine A2a receptor)
- AHR (aryl hydrocarbon receptor)
- AKT1 (AKT serine/threonine kinase 1)
- ALOX12B (arachidonate 12-lipoxygenase, 12R type)
- ALOX15 (arachidonate 15-lipoxygenase)
- ALOX15B (arachidonate 15-lipoxygenase type B)
- ALOX5 (arachidonate 5-lipoxygenase)
- ALOXE3 (arachidonate epidermal lipoxygenase 3)
- CA1 (carbonic anhydrase 1)
- CA9 (carbonic anhydrase 9)
- CDK1 (cyclin dependent kinase 1)
- CDK2 (cyclin dependent kinase 2)
- CHRM2 (cholinergic receptor muscarinic 2)
- CXCR1 (C-X-C motif chemokine receptor 1)
- CXCR2 (C-X-C motif chemokine receptor 2)
- CYP17A1 (cytochrome P450 family 17 subfamily A member 1)
- CYP1A1 (cytochrome P450 family 1 subfamily A member 1)
- CYP1A2 (cytochrome P450 family 1 subfamily A member 2)
- CYP1B1 (cytochrome P450 family 1 subfamily B member 1)
- DRD1 (dopamine receptor D1)
- DRD2 (dopamine receptor D2)
- DRD3 (dopamine receptor D3)
- EGFR (epidermal growth factor receptor)
- ERBB3 (erb-b2 receptor tyrosine kinase 3)
- ESR2 (estrogen receptor 2)
- FGFR3 (fibroblast growth factor receptor 3)
- GRM1 (glutamate metabotropic receptor 1)
- GRM5 (glutamate metabotropic receptor 5)
- HSD11B1 (hydroxysteroid 11-beta dehydrogenase 1)
- HTR2B (5-hydroxytryptamine receptor 2B)
- JUNB (JunB proto-oncogene, AP-1 transcription factor subunit)
- JUND (JunD proto-oncogene, AP-1 transcription factor subunit)
- LGALS9 (galectin 9)
- LGALS9B (galectin 9B)
- LGALS9C (galectin 9C)
- MAPK11 (mitogen-activated protein kinase 11)
- MAPK14 (mitogen-activated protein kinase 14)
- MBNL1 (muscleblind like splicing regulator 1)
- MCL1 (MCL1 apoptosis regulator, BCL2 family member)
- MET (MET proto-oncogene, receptor tyrosine kinase)
- MMP1 (matrix metallopeptidase 1)
- MMP12 (matrix metallopeptidase 12)
- MMP27 (matrix metallopeptidase 27)
- MMP3 (matrix metallopeptidase 3)
- NR1H2 (nuclear receptor subfamily 1 group H member 2)
- NR1H3 (nuclear receptor subfamily 1 group H member 3)
- NR3C1 (nuclear receptor subfamily 3 group C member 1)
- NR3C2 (nuclear receptor subfamily 3 group C member 2)
- OPRM1 (opioid receptor mu 1)
- PDE4C (phosphodiesterase 4C)
- PLA2G1B (phospholipase A2 group IB)
- PPARA (peroxisome proliferator activated receptor alpha)
- PRKCA (protein kinase C alpha)
- PTGS1 (prostaglandin-endoperoxide synthase 1)
- SLC5A1 (solute carrier family 5 member 1)
- SLC6A2 (solute carrier family 6 member 2)
- SLC6A3 (solute carrier family 6 member 3)
- SLC6A4 (solute carrier family 6 member 4)
- SSTR3 (somatostatin receptor 3)
- TDP1 (tyrosyl-DNA phosphodiesterase 1)
- TYR (tyrosinase)
- UGT2B10 (UDP glucuronosyltransferase family 2 member B10)
- UGT2B11 (UDP glucuronosyltransferase family 2 member B11)
- UGT2B15 (UDP glucuronosyltransferase family 2 member B15)
- UGT2B17 (UDP glucuronosyltransferase family 2 member B17)
- UGT2B28 (UDP glucuronosyltransferase family 2 member B28)
- UGT2B4 (UDP glucuronosyltransferase family 2 member B4)
- UGT2B7 (UDP glucuronosyltransferase family 2 member B7)
